SPAST (Homo sapiens): relations recorded in curated interaction databases

SPAST interacts with ADGRG2 (HPRD) [PMID 15174051]; ADRA1B (HPRD) [PMID 15174051]; AGA (HPRD) [PMID 15174051]; AHSG (HPRD) [PMID 15174051]; ALB (IntAct/BioGRID/HPRD) [PMID 15174051]; AMPD3 (HPRD) [PMID 15174051]; AP1M1 (HPRD) [PMID 15174051]; AP4E1 (HPRD) [PMID 15174051]; APOA1 (HPRD) [PMID 15174051]; APOA2 (HPRD) [PMID 15174051]; APOA4 (HPRD) [PMID 15174051]; APOC1 (HPRD) [PMID 15174051]; APOC2 (HPRD) [PMID 15174051]; APOC3 (HPRD) [PMID 15174051]; APOE (HPRD) [PMID 15174051]; ATL1 (IntAct/DIP) [PMID 16815977]; ATM (HPRD) [PMID 15174051]; AURKB (IntAct) [PMID 24571573]; BBC3 (HPRD) [PMID 15174051]; CABLES1 (HPRD) [PMID 15174051]; CAMTA1 (HPRD) [PMID 15174051]; CAPZB (BioGRID) [PMID 35271311]; CBLIF (BioGRID) [PMID 33961781]; CDC45 (HPRD) [PMID 15174051]; CDCP1 (HPRD) [PMID 15174051].
SPAST interacts with CEP44 (HPRD) [PMID 15174051]; CFB (HPRD) [PMID 15174051]; CFD (HPRD) [PMID 15174051]; CFH (HPRD) [PMID 15174051]; CHKB (HPRD) [PMID 15174051]; CHMP1B (BioGRID) [PMID 20719964]; CHMP2A (IntAct/BioGRID) [PMID 28514442]; CHMP4B (IntAct/BioGRID) [PMID 26496610]; CLCA2 (HPRD) [PMID 15174051]; CLTA (BioGRID) [PMID 35271311]; CNOT1 (HPRD) [PMID 15174051]; CRB1 (HPRD) [PMID 15174051]; CROT (HPRD) [PMID 15174051]; CSNK2A1 (BioGRID) [PMID 35869491]; CSNK2B (BioGRID) [PMID 35869491]; CST3 (HPRD) [PMID 15174051]; CTSL (HPRD) [PMID 15174051]; CUL1 (BioGRID) [PMID 35869491]; DCAF8 (BioGRID) [PMID 35869491]; DCD (HPRD) [PMID 15174051]; DDX39A (BioGRID) [PMID 32393512]; DERL1 (HPRD) [PMID 15174051]; DGKG (HPRD) [PMID 15174051]; DICER1 (HPRD) [PMID 15174051]; DMD (HPRD) [PMID 15174051].
SPAST interacts with ELAVL1 (BioGRID) [PMID 19322201]; F2 (HPRD) [PMID 15174051]; F7 (HPRD) [PMID 15174051]; FBXL17 (BioGRID) [PMID 35869491]; FGA (HPRD) [PMID 15174051]; FN1 (HPRD) [PMID 15174051]; FOSL2 (IntAct/BioGRID) [PMID 26496610]; GABBR1 (HPRD) [PMID 15174051]; GARIN5B (HPRD) [PMID 15174051]; GAS2L3 (IntAct) [PMID 24571573]; GCN1 (HPRD) [PMID 15174051]; GFAP (HPRD) [PMID 15174051]; GJC2 (HPRD) [PMID 15174051]; GRAP2 (HPRD) [PMID 15174051]; GSN (HPRD) [PMID 15174051]; H2AC21 (IntAct/BioGRID) [PMID 28514442]; HECW2 (BioGRID) [PMID 24163370]; HNF4A (BIND) [PMID 14988562]; HP (HPRD) [PMID 15174051]; HPX (HPRD) [PMID 15174051]; HTRA4 (IntAct/BioGRID) [PMID 31470122]; IGDCC4 (HPRD) [PMID 15174051]; IGHG1 (HPRD) [PMID 15174051]; IGKC (HPRD) [PMID 15174051]; ISG15 (BioGRID) [PMID 34599178].
SPAST interacts with IST1 (IntAct/BioGRID) [PMID 20719964, 28514442, 33961781]; ITGA2 (HPRD) [PMID 15174051]; ITGB5 (HPRD) [PMID 15174051]; ITIH1 (HPRD) [PMID 15174051]; JARID2 (HPRD) [PMID 15174051]; KCNMA1 (HPRD) [PMID 15174051]; KLK3 (HPRD) [PMID 15174051]; KRT1 (HPRD) [PMID 15174051]; KRT10 (HPRD) [PMID 15174051]; KRT13 (HPRD) [PMID 15174051]; KRT14 (HPRD) [PMID 15174051]; KRT16 (HPRD) [PMID 15174051]; KRT5 (HPRD) [PMID 15174051]; KRT6A (HPRD) [PMID 15174051]; KRT6B (HPRD) [PMID 15174051]; KRT9 (HPRD) [PMID 15174051]; LAT (HPRD) [PMID 15174051]; LDB3 (HPRD) [PMID 15174051]; MIA2 (HPRD) [PMID 15174051]; MYL4 (HPRD) [PMID 15174051]; NCOA3 (HPRD) [PMID 15174051]; NLRC4 (HPRD) [PMID 15174051]; NLRP3 (IntAct/BioGRID) [PMID 26496610]; NPHS1 (HPRD) [PMID 15174051]; NUP107 (IntAct/BioGRID) [PMID 28514442, 33961781].
SPAST interacts with NUP133 (IntAct/BioGRID) [PMID 28514442, 33961781]; NUP160 (BioGRID) [PMID 33961781]; NUP43 (IntAct/BioGRID) [PMID 28514442, 33961781]; NUP85 (IntAct/BioGRID) [PMID 28514442, 33961781]; NUP98 (IntAct/BioGRID) [PMID 28514442, 33961781]; OBSL1 (HPRD) [PMID 15174051]; OGT (BioGRID) [PMID 32994395]; ONECUT1 (BIND) [PMID 14988562]; OR2T6 (HPRD) [PMID 15174051]; OR3A2 (HPRD) [PMID 15174051]; OR8D2 (HPRD) [PMID 15174051]; PALB2 (HPRD) [PMID 15174051]; PCDH1 (HPRD) [PMID 15174051]; PCED1B (HPRD) [PMID 15174051]; PDE4B (HPRD) [PMID 15174051]; PDZRN4 (HPRD) [PMID 15174051]; PEG3 (HPRD) [PMID 15174051]; PF4V1 (HPRD) [PMID 15174051]; PGAM4 (BioGRID) [PMID 33961781]; PLA2G4F (HPRD) [PMID 15174051]; PLAG1 (HPRD) [PMID 15174051]; PLAGL2 (BioGRID) [PMID 33961781]; PLEKHA4 (BioGRID) [PMID 31091453]; POU6F2 (HPRD) [PMID 15174051]; PPBP (HPRD) [PMID 15174051].
SPAST interacts with PRG4 (HPRD) [PMID 15174051]; PRNP (BioGRID) [PMID 36543142]; PRSS3 (HPRD) [PMID 15174051]; PSPC1 (BioGRID) [PMID 35271311]; PYGM (BioGRID) [PMID 33961781]; QTRT2 (HPRD) [PMID 15174051]; RANBP2 (HPRD) [PMID 15174051]; RANBP3 (HPRD) [PMID 15174051]; REEP5 (IntAct) [PMID 23969831]; RESF1 (HPRD) [PMID 15174051]; RIPK4 (IntAct) [PMID 35914814]; RLF (HPRD) [PMID 15174051]; RNF111 (IntAct/BioGRID) [PMID 28514442]; RPS16 (BioGRID) [PMID 35271311]; RPSA2 (BioGRID) [PMID 33961781]; RTN1 (HPRD) [PMID 16602018]; RYR2 (HPRD) [PMID 15174051]; SACS (HPRD) [PMID 15174051]; SCAF1 (HPRD) [PMID 15174051]; SCN5A (HPRD) [PMID 15174051]; SEC61B (HPRD) [PMID 15174051]; SEMA6C (HPRD) [PMID 15174051]; SERF2 (BioGRID) [PMID 33961781]; SERPING1 (HPRD) [PMID 15174051]; SETX (HPRD) [PMID 15174051].
SPAST interacts with SGO2 (HPRD) [PMID 15174051]; SH3BP5 (HPRD) [PMID 15174051]; SKP1 (BioGRID) [PMID 35869491]; SLA2 (HPRD) [PMID 15174051]; SLC1A5 (HPRD) [PMID 15174051]; SLC25A13 (HPRD) [PMID 15174051]; SLC9A8 (HPRD) [PMID 15174051]; SNCA (BioGRID) [PMID 36634849]; SORBS3 (HPRD) [PMID 15174051]; SPATA31A7 (HPRD) [PMID 15174051]; SPRY3 (HPRD) [PMID 15269182]; ST13 (HPRD) [PMID 15174051]; SVIL (BioGRID) [PMID 35271311]; TEX28 (BioGRID) [PMID 33961781]; TEX28P1 (BioGRID) [PMID 33961781]; TEX28P2 (BioGRID) [PMID 33961781]; THRAP3 (HPRD) [PMID 15174051]; TIAM1 (HPRD) [PMID 15174051]; TLN2 (HPRD) [PMID 15174051]; TMEM115 (HPRD) [PMID 15174051]; TRAPPC11 (HPRD) [PMID 15174051]; TRIM67 (BioGRID) [PMID 36215168]; TSC22D1 (HPRD) [PMID 15174051]; TTN (HPRD) [PMID 15174051]; TTPAL (HPRD) [PMID 15174051].
SPAST interacts with TTR (HPRD) [PMID 15174051]; USP20 (BioGRID) [PMID 35869491]; VAMP3 (BioGRID) [PMID 33961781]; VCP (BioGRID) [PMID 23383273]; VTA1 (IntAct/BioGRID) [PMID 28514442]; WDR45 (IntAct/BioGRID) [PMID 28514442, 33961781]; YWHAG (IntAct/BioGRID) [PMID 36931259]; YWHAH (IntAct/BioGRID) [PMID 36931259]; ZFYVE27 (IntAct) [PMID 23969831]; ZNF232 (HPRD) [PMID 15174051]; ZNF292 (HPRD) [PMID 15174051]; ZNF30 (BioGRID) [PMID 33961781]; ZRANB1 (BioGRID) [PMID 35944360].
SPAST is in a complex with ATL1 (CORUM) [PMID 20200447]; REEP1 (CORUM) [PMID 20200447]; RTN2 (CORUM) [PMID 22232211]; ZFYVE27 (CORUM) [PMID 16826525].